regulation of striated muscle cell differentiation
Homo sapiens, Harmonizome dataset GO Biological Process Annotations 2023

Any process that modulates the frequency, rate or extent of striated muscle cell differentiation. (Gene Ontology, GO_0051153)

Link: http://amigo.geneontology.org/amigo/term/GO_0051153
Set type: biological process
Association: gene-biological process associations from curated gene annotations
Measurement: association by literature curation

Genes (7):
- DMPK (DM1 protein kinase)
- HDAC5 (histone deacetylase 5)
- HDAC9 (histone deacetylase 9)
- MESP1 (mesoderm posterior bHLH transcription factor 1)
- NRG1 (neuregulin 1)
- RBM24 (RNA binding motif protein 24)
- SIK1 (salt inducible kinase 1)
